# dendrite extension (GO:0097484)

Organism: Drosophila melanogaster
Source: FlyEnrichr library GO Biological Process GeneRIF
Set type: genes linked to the term through PubMed papers that mention both

Genes (12):
htl, NetA, Klp68D, kn, stum, pav, Dscam1, sli, ab, Ptp69D, Khc, jeb
